microRNA set: vascular endothelial growth factor receptor-2 signaling pathway (GO:0036324)
Species: Mus musculus
Database: miEAA, GO Annotations indirect mature

microRNAs (24):
- mmu-miR-106a-5p
- mmu-miR-126a-3p
- mmu-miR-146a-5p
- mmu-miR-149-5p
- mmu-miR-150-5p
- mmu-miR-15a-5p
- mmu-miR-16-5p
- mmu-miR-17-3p
- mmu-miR-17-5p
- mmu-miR-20a-5p
- mmu-miR-20b-5p
- mmu-miR-297a-5p
- mmu-miR-29b-3p
- mmu-miR-324-3p
- mmu-miR-329-3p
- mmu-miR-340-5p
- mmu-miR-362-3p
- mmu-miR-381-3p
- mmu-miR-466f-3p
- mmu-miR-466i-3p
- mmu-miR-499-5p
- mmu-miR-539-3p
- mmu-miR-541-5p
- mmu-miR-93-5p
